keratinocyte development
Danio rerio, Gene Ontology annotations

The process whose specific outcome is the progression of a keratinocyte over time, from its formation to the mature structure.

Identifier: GO:0003334
Parent terms: is a epithelial cell development; part of keratinocyte differentiation
Aspect: biological process
Evidence codes: IEA electronic annotation; IMP mutant phenotype

Genes annotated directly (3):
- kdf1a (keratinocyte differentiation factor 1a): involved in, IEA
- kdf1b (keratinocyte differentiation factor 1b): involved in, IEA
- mvda (mevalonate (diphospho) decarboxylase a): acts upstream of or within, IMP PMID:34051853

Shown not to apply (1):
- grhl1 (grainyhead like transcription factor 1): acts upstream of or within, IMP PMID:19757382
